# VHL

Organism: Homo sapiens
Source: Harmonizome dataset Hub Proteins Protein-Protein Interactions
Set type: hub protein
Association: protein-hub protein associations from aggregated protein-protein interaction data
Measurement: association by data aggregation

von Hippel-Lindau tumor suppressor, E3 ubiquitin protein ligase. Von Hippel-Lindau syndrome (VHL) is a dominantly inherited familial cancer syndrome predisposing to a variety of malignant and benign tumors. A germline mutation of this gene is the basis of familial inheritance of VHL syndrome. The protein encoded by this gene is a component of the protein complex that includes elongin B, elongin C, and cullin-2, and possesses ubiquitin ligase E3 activity. This protein is involved in the ubiquitination and degradation of hypoxia-inducible-factor (HIF), which is a transcription factor that plays a central role in the regulation of gene expression by oxygen. RNA polymerase II subunit POLR2G/RPB7 is also reported to be a target of this protein. Alternatively spliced transcript variants encoding distinct isoforms have been observed. [provided by RefSeq, Jul 2008] (NCBI Entrez Gene Database, 7428)

Genes (263):
UQCC2, NR4A3, TRIM28, HIF3A, P4HB, GSK3B, SRP14, CDKN2A, RPS9, PTGES3, RPA3, RAB5C, MYL6, VPS35, PPIB, C3, SF3A1, TXNDC17, PAPSS2, SNX3, CUL5, LYPLA1, ELOB, MYCBPAP, PEBP1,
SET, TPT1, RAB6A, CDO1, ATM, ELOA, ATP5MF, PFDN2, PIN1, ARF6, RNF139, SF3B6, MRPS16, POLR2A, AKR1B1, ATXN2, S100A11, ANXA2, UBE2N, RPL22, DDX5, PLS3, PFAS, HDAC1, PSMD13,
SNRNP200, IARS1, SSB, MICOS13, ITGAL, PSMB3, RBPMS, VBP1, CSNK1A1, CALM1, RIT1, CCDC59, TXN, CYBA, OTUD7A, USP20, IMPDH2, KAT2B, PLP2, MYDGF, TMED2, USP33, POLR2G, MRPS23, ZNF512B,
RPL29, RAB35, VEGFA, PGRMC1, CCNA1, FSCN1, EP300, LRRC59, SAT2, CCT3, UBE2M, EGLN3, PPP2R2B, TARS1, SAR1A, CUL2, RBX1, FLG, PITPNB, GRPEL1, APRT, PSMA6, RASGRP1, SMARCC1, EZR,
MCTS1, PFN2, DCTN1, PSMB5, TBCA, RAB14, STK16, CAB39, JADE1, SSR1, STMN1, IREB2, YY1AP1, SRPRB, LYZ, CCAR2, FKBP1A, RANBP1, PKD1L3, UFC1, KRTCAP2, NR4A2, RAB1B, RPL35, HIF1A,
NR4A1, FKBP8, NUP155, CCDC82, COX5A, ACP1, MCC, HDAC3, PSMB1, PCMT1, RAB7A, CSTF3, PSMA2, COTL1, H2BC4, UQCRFS1, PSMC3, SNRPA1, UCHL1, ELOC, ACLY, RB1, SEPTIN2, GSPT1, ARNT,
SUPT16H, RACK1, HNRNPA2B1, MIF, RAB2A, CAPN7, JMJD1C, ECHS1, RPL23A, UBE2L3, KAT2A, RCC2, NEDD8, LSM12, HUWE1, FN1, RAP1A, DNAJA3, SP1, FLNA, HDAC2, RHPN2, MCM7, MYCBP, EEF1D,
NUDT21, PTMA, OSR1, HYOU1, MRPL58, GDI2, PCBP1, TKT, EGLN2, VHL, TIMM17A, MRPL14, VMA21, DCTPP1, VARS1, MOB4, DTYMK, COPS5, LMAN1, DGKI, UBE2D3, RPL37A, MYL12A, ATP5PO, PRKCZ,
TGFB1I1, CNTF, ATIC, RAB11A, CSTB, VAMP3, TMED10, TP53, CARD9, DDT, KIF5B, RPL18A, BTF3, HPRT1, RPS19, UBE2K, CYCS, ZNF197, PDCD5, RPS16, TRMT112, THOC1, SEC22B, HAS1, HSPE1,
S100A9, EPAS1, GLRX5, TLE1, MTPN, ATP5PB, PFDN5, CHMP2B, UBXN7, ATE1, SOD2, SAP130, TAGLN2, UBE2V1, FABP5, CSNK2A1, TMCO1, MAP4, HINT1, MALT1, VARS2, EGLN1, HIF1AN, EIF1AX, OTUB1,
CDK2, NUDC, RHOC, IFT25, CARHSP1, KIF2C, CALM3, CUTA, RPS10, KNTC1, EIF3K, RB1CC1, DGKZ

Link: http://www.ncbi.nlm.nih.gov/gene/7428
